Disease: Bainbridge-Ropers syndrome
Species: Mus musculus
Database: Alliance of Genome Resources disease annotations
Description: A syndrome that is characterized by delayed psychomotor development, severe intellectual disability with poor or absent speech, hypotonia, feeding difficulties, poor growth, and dysmorphic facial features and that has material basis in heterozygous mutation in the ASXL3 gene on chromosome 18q12.
Identifier: DOID:0080893
Synonyms: ASXL3-RELATED CONDITION; ASXL3-related disorder; BRPS; SEVERE FEEDING DIFFICULTIES-FAILURE TO THRIVE-MICROCEPHALY DUE TO ASXL3 DEFICIENCY SYNDROME
Parent terms: is a autosomal dominant disease; is a syndrome; is a Growth Disorders; is a Developmental Disabilities; is a Psychomotor Disorders
Evidence codes: IEA electronic annotation

Associated genes (1):
- Asxl3 (ASXL transcriptional regulator 3): implicated via orthology, IEA based on ASXL3 (Hsa)
